Disease: anterior segment dysgenesis 2
Species: Danio rerio
Database: Alliance of Genome Resources disease annotations
Description: An anterior segment dysgenesis that has material basis in homozygous, compound heterozygous, or heterozygous mutation in the FOXE3 gene on chromosome 1p33.
Identifier: DOID:0080607
Synonyms: ASGD2; congenital absence of lens; congenital aphakia; congenital primary aphakia; CPA; CPAK
Parent terms: is a autosomal recessive disease; is a anterior segment dysgenesis; is a Aphakia
Evidence codes: IEA electronic annotation

Associated genes (1):
- foxe3 (forkhead box E3): implicated via orthology, IEA based on FOXE3 (Hsa)
